microtubule nucleation
Dictyostelium discoideum, Gene Ontology annotations

The process in which tubulin alpha-beta heterodimers begin aggregation to form an oligomeric tubulin structure (a microtubule seed). Microtubule nucleation is the initiating step in the formation of a microtubule in the absence of any existing microtubules ('de novo' microtubule formation).

Identifier: GO:0007020
Parent terms: is a microtubule cytoskeleton organization; part of microtubule polymerization
Child terms with annotated genes: microtubule nucleation by microtubule organizing center (1)
Aspect: biological process
Evidence codes: IBA biological aspect of ancestor; IEA electronic annotation; IMP mutant phenotype

Genes annotated directly (5):
- cenB (hypothetical protein): acts upstream of or within, IMP PMID:19465563
- nudE (Lis-interacting protein): involved in, IBA
- spc97 (spindle pole body component 97): involved in, IEA; IBA
- spc98 (spindle pole body component 98): involved in, IEA; IBA
- tubC (gamma tubulin): involved in, IEA; IBA

Further genes annotated to more specific terms (1):
- DDB_G0285313 (hypothetical protein)
